microRNA set: NONHSAG001563
Species: Homo sapiens
Database: miEAA, NPInter mature

microRNAs (4):
- hsa-miR-196b-3p
- hsa-miR-4500
- hsa-miR-335-3p
- hsa-miR-4458
